Compound: SKF-12778
Species: Homo sapiens
Database: Probes & Drugs

Targets (44):
- ACAD11 (acyl-CoA dehydrogenase family member 11): inhibitor; biochemical pActivity 5.89
- ADCK1 (aarF domain containing kinase 1): inhibitor; biochemical pActivity 5.92
- AKT1 (AKT serine/threonine kinase 1): inhibitor; biochemical pActivity 5.83
- AKT2 (AKT serine/threonine kinase 2): inhibitor; biochemical pActivity 5.81
- ATR (ATR checkpoint kinase): inhibitor; biochemical pActivity 6.28
- AURKA (aurora kinase A): inhibitor; biochemical pActivity 5.96
- BTK (Bruton tyrosine kinase): inhibitor; biochemical pActivity 5.88
- CLK1 (CDC like kinase 1): inhibitor; biochemical pActivity 5.94
- CSNK1A1 (casein kinase 1 alpha 1): inhibitor; biochemical pActivity 6.01
- CSNK1D (casein kinase 1 delta): inhibitor; biochemical pActivity 5.67
- CSNK1G1 (casein kinase 1 gamma 1): inhibitor; biochemical pActivity 6.03
- CSNK1G3 (casein kinase 1 gamma 3): inhibitor; biochemical pActivity 5.93
- CSNK2A1 (casein kinase 2 alpha 1): inhibitor; biochemical pActivity 5.87
- CSNK2A2 (casein kinase 2 alpha 2): inhibitor; biochemical pActivity 5.96
- CSNK2A3 (casein kinase 2 alpha 3): inhibitor; biochemical pActivity 5.87
- DCK (deoxycytidine kinase): inhibitor; biochemical pActivity 5.76
- DHFR (dihydrofolate reductase): biochemical pActivity 4.22
- FLT3 (fms related receptor tyrosine kinase 3): inhibitor; biochemical pActivity 5.97
- JAK1 (Janus kinase 1): inhibitor; biochemical pActivity 6.02
- JAK2 (Janus kinase 2): inhibitor; biochemical pActivity 7.18
- MAP2K3 (mitogen-activated protein kinase kinase 3): inhibitor; biochemical pActivity 5.69
- MAPK10 (mitogen-activated protein kinase 10): inhibitor; biochemical pActivity 6.03
- MAPK14 (mitogen-activated protein kinase 14): inhibitor; biochemical pActivity 6.01
- MAPK9 (mitogen-activated protein kinase 9): inhibitor; biochemical pActivity 5.7
- MCM5 (minichromosome maintenance complex component 5): inhibitor; biochemical pActivity 5.67
- MTOR (mechanistic target of rapamycin kinase): inhibitor; biochemical pActivity 6.4
- NLK (nemo like kinase): inhibitor; biochemical pActivity 5.78
- PI4KA (phosphatidylinositol 4-kinase alpha): inhibitor; biochemical pActivity 5.86
- PIK3C2A (phosphatidylinositol-4-phosphate 3-kinase catalytic subunit type 2 alpha): inhibitor; biochemical pActivity 5.67
- PIK3CB (phosphatidylinositol-4,5-bisphosphate 3-kinase catalytic subunit beta): inhibitor; biochemical pActivity 6.1
- PRKACB (protein kinase cAMP-activated catalytic subunit beta): inhibitor; biochemical pActivity 5.75
- PRKDC (protein kinase, DNA-activated, catalytic subunit): inhibitor; biochemical pActivity 6.14
- PTK6 (protein tyrosine kinase 6): inhibitor; biochemical pActivity 5.94
- PYGL (glycogen phosphorylase L): inhibitor; biochemical pActivity 5.79
- RAB14 (RAB14, member RAS oncogene family): inhibitor; biochemical pActivity 5.89
- RIOK2 (RIO kinase 2): inhibitor; biochemical pActivity 5.79
- SLC25A5 (solute carrier family 25 member 5): inhibitor; biochemical pActivity 5.71
- SLC2A10 (solute carrier family 2 member 10): inhibitor; biochemical pActivity 5.95
- STK11 (serine/threonine kinase 11): inhibitor; biochemical pActivity 5.76
- SYK (spleen associated tyrosine kinase): inhibitor; biochemical pActivity 5.73
- TEC (tec protein tyrosine kinase): inhibitor; biochemical pActivity 5.93
- TUBB6 (tubulin beta 6 class V): inhibitor; biochemical pActivity 5.75
- ULK3 (unc-51 like kinase 3): inhibitor; biochemical pActivity 5.94
- YES1 (YES proto-oncogene 1, Src family tyrosine kinase): inhibitor; biochemical pActivity 5.98
